Gene list: GOBP_NEUROTRANSMITTER_RECEPTOR_TRANSPORT_TO_PLASMA_MEMBRANE
Species: Mus musculus
Database: MSigDB 2026.2.Mm, GO biological process
Description: neurotransmitter receptor transport to plasma membrane
Exact source: GO:0098877

Members (28):
Arhgap44, Camk2a, Clstn1, Cplx1, Dlg3, Epb41l1, Exoc4, Grip1, Grip2, Gripap1, Lrrc7, Mapk10, Mylk, Myo5b, Nsg1, Rab11a, Rab8a, Sacm1l, Scrib, Slc1a1, Snap23, Snap47, Snx27, Stx3, Stx4a,
Vamp2, Vamp4, Vps35
